microRNA set: GO0002064 epithelial cell development
Species: Mus musculus
Database: miEAA, miRWalk GO mature

microRNAs (9):
mmu-miR-7b-5p, mmu-miR-15a-5p, mmu-miR-150-5p, mmu-miR-92a-3p, mmu-miR-203-3p, mmu-miR-9-5p, mmu-miR-495-3p, mmu-miR-124-3p, mmu-miR-218-5p
